Highly expressed in CD14 cell
Homo sapiens, miEAA, Cellular miRNAome Highly expressed mature

microRNAs (12):
hsa-let-7a-5p hsa-let-7f-5p hsa-miR-142-5p hsa-miR-16-5p hsa-miR-181a-5p hsa-miR-191-5p hsa-miR-21-5p hsa-miR-22-3p hsa-miR-26a-5p hsa-miR-26b-5p hsa-miR-30e-5p hsa-miR-92a-3p
